Organism: Sus scrofa
Source: Gene Ontology annotations
Aspect: cellular component
Evidence codes: IBA biological aspect of ancestor

Genes annotated directly (1):
- DYNC2I2 (dynein 2 intermediate chain 2): is active in, IBA

Further genes annotated to more specific terms (167):
AK8, NME5, DNAH14, CIMIP2C, CFAP210, CCDC181, SPACA9, PTTG1, TEKTIP1, CFAP65, EFHB, PIK3R4, TTLL3, WDPCP, DRC4, BBOF1, CIMIP2B, SPAG16, SAXO1, C6H1orf87, IFT54, RPGRIP1L, CFAP44, SEPTIN7, CFAP263,
TULP3, ODAD3, DNAI2, RP1, DNAAF19, TEKT2, DNAH8, BBS5, CFAP52, CFAP45, EFHC2, DCDC2, IQUB, TSSK6, CFAP221, DNALI1, TEKTL1, CFAP36, DYDC2, DRC1, SPMIP8, CCDC146, TEKT3, IFT172, WDR11,
DNAI7, GLI2, SPAG8, RSPH4A, TTC21B, CCDC40, SEPTIN9, CCSAP, DNAH5, NEK8, PRKAR1A, CEP162, NPHP1, CFAP20, RSPH9, DNAI1, DRC2, RSPH6A, BBS1, TEKT5, DNAH6, ODAD1, CFAP206, ARL6, DNAH1,
EFHC1, DYDC1, SPMIP11, IFT80, NME8, DNAI4, CFAP61, ENKUR, SPATA4, SPMIP6, SPAG17, LCA5L, TOGARAM1, DNAJB13, LCA5, KIFAP3, KIF19, WDR35, INPP5E, CFAP107, SPMIP10, LRRC51, SSNA1, DNAI3, RIBC2,
ODAD4, A0A4X1SIE8, SPEF2, SPMIP9, DYNLT2B, TTLL8, DNAH10, RIBC1, CFAP141, DRC7, PIERCE1, IFT57, CCDC66, DNAH12, DNAL4, CFAP43, DNAH9, IFT140, NME7, TCHP, LOC100516852, ATG5, CCDC39, CYB5D1, DNAAF1,
ENKD1, CFAP91, DYNC2H1, CFAP126, PACRG, PIERCE2, PRKAR2A, ATG14, DNAH3, DRC3, DYNLT4, MNS1, BBS7, DNAH17, I3LQX1, F1SMB6, DNAH2, TEKT1, MARK4, CFAP161, CIMIP2A, TUBB4A, DNAH7, SPATA7, CFAP300,
DNAL1, KIF9, CCDC13, CFAP77, CFAP53, DCLK2, CFAP90, SPAG6, AMBRA1, BRWD1, DYNC2LI1, GLI3, CFAP95, TEKT4, DNAH11, CFAP119, CFAP276

GO term: ciliary plasm
All of the contents of a cilium, excluding the plasma membrane surrounding the cilium.
Identifier: GO:0097014
Synonyms: cilium plasm
Parent terms: is a cytoplasm; part of cilium
Child terms with annotated genes: axoneme (168)
